plus-end directed microfilament motor activity
Mus musculus, Gene Ontology annotations

A motor activity that generates movement along a microfilament towards the plus end, driven by ATP hydrolysis. The minus end of an actin filament is the end that does not preferentially add actin monomers.

Identifier: GO:0060002
Synonyms: barbed-end directed actin-filament motor activity; plus-end directed actin-filament motor activity
Parent terms: is a microfilament motor activity
Aspect: molecular function
Evidence codes: IBA biological aspect of ancestor; IDA direct assay; ISO sequence orthology; ISS sequence or structural similarity

Genes annotated directly (3):
- Myo3a (myosin IIIA): enables, ISS; ISO
- Myo19 (myosin XIX): enables, IDA PMID:24825904
- Myo10 (myosin X): enables, ISS; IBA
